Organism: Saccharomyces cerevisiae S288C
Source: Gene Ontology annotations
Aspect: cellular component
Evidence codes: IEA electronic annotation

Genes annotated directly (1):
- VMA4 (H(+)-transporting V1 sector ATPase subunit E): part of, IEA

Further genes annotated to more specific terms (7):
- VMA10 (H(+)-transporting V1 sector ATPase subunit G)
- VMA1 (H(+)-transporting V1 sector ATPase subunit A)
- VMA7 (H(+)-transporting V1 sector ATPase subunit F)
- VMA2 (H(+)-transporting V1 sector ATPase subunit B)
- VMA13 (H(+)-transporting V1 sector ATPase subunit H)
- VMA8 (H(+)-transporting V1 sector ATPase subunit D)
- VMA5 (H(+)-transporting V1 sector ATPase subunit C)

GO term: proton-transporting two-sector ATPase complex, catalytic domain
A protein complex that forms part of a proton-transporting two-sector ATPase complex and catalyzes ATP hydrolysis or synthesis. The catalytic domain (F1, V1, or A1) comprises a hexameric catalytic core and a central stalk, and is peripherally associated with the membrane when the two-sector ATPase is assembled.
Identifier: GO:0033178
Parent terms: is a membrane protein complex; part of proton-transporting two-sector ATPase complex
Child terms with annotated genes: proton-transporting V-type ATPase, V1 domain (8)
